Organism: Mus musculus
Source: TransmiR v3, ChIP-seq

Level 1: binding at a predicted promoter (55):
mmu-mir-101a, mmu-mir-101c, mmu-mir-12188, mmu-mir-12191, mmu-mir-12193, mmu-mir-12201, mmu-mir-125b-2, mmu-mir-142a, mmu-mir-142b, mmu-mir-151, mmu-mir-155, mmu-mir-1932, mmu-mir-1948, mmu-mir-1949, mmu-mir-1954, mmu-mir-1962, mmu-mir-1967, mmu-mir-1982, mmu-mir-203b, mmu-mir-26b, mmu-mir-2861, mmu-mir-3084-1, mmu-mir-30d, mmu-mir-3473c, mmu-mir-3473d,
mmu-mir-3960, mmu-mir-466j, mmu-mir-484, mmu-mir-5103, mmu-mir-5113, mmu-mir-5619, mmu-mir-5624, mmu-mir-6236, mmu-mir-6361, mmu-mir-6953, mmu-mir-6956, mmu-mir-6957, mmu-mir-6974, mmu-mir-698, mmu-mir-6999, mmu-mir-7012, mmu-mir-7026, mmu-mir-7048, mmu-mir-7057, mmu-mir-7077, mmu-mir-7078, mmu-mir-7087, mmu-mir-709, mmu-mir-760, mmu-mir-7646,
mmu-mir-7668, mmu-mir-7682, mmu-mir-7687, mmu-mir-8105, mmu-mir-8107

Level 2: binding at a promoter supported by high-throughput data (32):
- mmu-mir-1198
- mmu-mir-1981
- mmu-mir-1983
- mmu-mir-203
- mmu-mir-21a
- mmu-mir-29a
- mmu-mir-29b-1
- mmu-mir-342
- mmu-mir-3473g
- mmu-mir-5124a
- mmu-mir-5617
- mmu-mir-5623
- mmu-mir-6371
- mmu-mir-6418
- mmu-mir-6913
- mmu-mir-6979
- mmu-mir-6988
- mmu-mir-6990
- mmu-mir-7000
- mmu-mir-7008
- mmu-mir-7017
- mmu-mir-7020
- mmu-mir-7038
- mmu-mir-707
- mmu-mir-7081
- mmu-mir-7237
- mmu-mir-7651
- mmu-mir-7652
- mmu-mir-7679
- mmu-mir-7683
- mmu-mir-8102
- mmu-mir-8108

Transcription factor: Irf1 (interferon regulatory factor 1)
